Gene set: PMC8020666-pnas.2015855118.sd09.xlsx-LPS 24 Macaque DRSG lowerRes-Ensemble Gene Id IRF6
Species: Homo sapiens
Database: Enrichr library Rummagene transcription factors
Study: PMC8020666
Set type: gene sets mined from supplementary tables of open-access papers
Resource: https://rummagene.com/

Genes (33):
SMPD2, PARVG, ENO2, EHD2, CPQ, DEF8, CAPG, TST, TMEM231, PTGES, BHLHE41, FAM20A, RPGRIP1, ADGRE1, NEK6, ZNF395, MAN2A2, TUBB2B, PPP1R12B, HSDL2, OVOL1, IFRD1, CST3, ATP2A3, MGLL,
SWT1, CYB5R2, RASD1, ASRGL1, SH3PXD2B, LAMTOR4, CCL24, GPR34
